Tachykinin receptors bind tachykinins
Rattus norvegicus, Reactome, Enrichment Map gene sets

Identifier: R-RNO-380095.1
Note: members projected from human orthologs

Genes (5):
- Tac3 (tachykinin precursor 3)
- Tacr3 (tachykinin receptor 3)
- Tac1 (tachykinin, precursor 1)
- Tacr2 (tachykinin receptor 2)
- Tacr1 (tachykinin receptor 1)
